Syndrome
Mus musculus, miEAA, miRWalk Diseases mature

microRNAs (9):
mmu-miR-378a-3p, mmu-miR-132-5p, mmu-miR-381-3p, mmu-miR-132-3p, mmu-miR-30d-5p, mmu-miR-30a-5p, mmu-miR-495-3p, mmu-miR-378a-5p, mmu-miR-21a-5p
